# Choline Deficiency

Organism: Homo sapiens
Source: DisGeNET, all sources
Class: Disease or Syndrome

Score 0.1 to 0.3 (3):
- DNMT1 (DNA methyltransferase 1)
- MBD2 (methyl-CpG binding domain protein 2)
- DNMT3L (DNA methyltransferase 3 like)

Score below 0.1, mostly text-mined (13):
- CASP3 (caspase 3)
- GABPA (GA binding protein transcription factor subunit alpha)
- MTHFD1 (methylenetetrahydrofolate dehydrogenase, cyclohydrolase and formyltetrahydrofolate synthetase 1)
- MUC1 (mucin 1, cell surface associated)
- NFE2L2 (NFE2 like bZIP transcription factor 2)
- TP53 (tumor protein p53)
- GAB2 (GRB2 associated binding protein 2)
- PEMT (phosphatidylethanolamine N-methyltransferase)
- MLYCD (malonyl-CoA decarboxylase)
- SLC44A1 (solute carrier family 44 member 1)
- CHDH (choline dehydrogenase)
- SLCO6A1 (solute carrier organic anion transporter family member 6A1)
- GSTK1 (glutathione S-transferase kappa 1)

UMLS: C0008412
